post-transcriptional tethering of RNA polymerase II gene DNA at nuclear periphery
Dictyostelium discoideum, Gene Ontology annotations

The chromosome organization process in which the DNA sequence containing a gene transcribed by RNA polymerase II is maintained in a specific location at the nuclear periphery even after transcription has been repressed.

Identifier: GO:0000973
Synonyms: posttranscriptional tethering of RNA polymerase II gene DNA at nuclear periphery
Parent terms: is a transcription-dependent tethering of RNA polymerase II gene DNA at nuclear periphery
Aspect: biological process
Evidence codes: IBA biological aspect of ancestor

Genes annotated directly: involved in, IBA (6):
DDB_G0269502 DDB_G0272294 DDB_G0274915 DDB_G0284241 nup107 nup98
